osteoarthritis, knee
Homo sapiens, Harmonizome dataset GAD Gene-Disease Associations

Set type: disease
Association: gene-disease associations curated from genetic association studies
Measurement: genetic association by data aggregation from genome-wide association and other genetic association studies

Genes (31):
- RHOB (ras homolog family member B)
- GPR22 (G protein-coupled receptor 22)
- PARD3B (par-3 family cell polarity regulator beta)
- PLA2G4A (phospholipase A2 group IVA)
- PTGS2 (prostaglandin-endoperoxide synthase 2)
- CCL2 (C-C motif chemokine ligand 2)
- IL1B (interleukin 1 beta)
- HPBP
- KL (klotho)
- MMP2 (matrix metallopeptidase 2)
- NME8 (NME/NM23 family member 8)
- COG5 (component of oligomeric golgi complex 5)
- PRKAR2B (protein kinase cAMP-dependent type II regulatory subunit beta)
- MMP1 (matrix metallopeptidase 1)
- VEGFA (vascular endothelial growth factor A)
- LPAR1 (lysophosphatidic acid receptor 1)
- ESR1 (estrogen receptor 1)
- PPARG (peroxisome proliferator activated receptor gamma)
- MMP9 (matrix metallopeptidase 9)
- DUS4L (dihydrouridine synthase 4 like)
- ACE (angiotensin I converting enzyme)
- IL1R1 (interleukin 1 receptor type 1)
- BCAP29 (B cell receptor associated protein 29)
- IL10 (interleukin 10)
- IL1RN (interleukin 1 receptor antagonist)
- ASPN (asporin)
- CALM1 (calmodulin 1)
- BTNL2 (butyrophilin like 2)
- TNF (tumor necrosis factor)
- HFE (homeostatic iron regulator)
- IL1A (interleukin 1 alpha)
